Organism: Arabidopsis thaliana
Source: Gene Ontology annotations
Aspect: biological process
Evidence codes: IBA biological aspect of ancestor; IDA direct assay; IEA electronic annotation; IMP mutant phenotype; TAS traceable author statement

Genes annotated directly (19):
- CM3 (chorismate mutase 3): acts upstream of or within, IDA PMID:10564818
- TSB1 (tryptophan synthase beta-subunit 1): acts upstream of or within, TAS PMID:2734310 | involved in, IEA; IBA
- PAI2 (phosphoribosylanthranilate isomerase 2): acts upstream of or within, IMP PMID:7773017; TAS PMID:7773017 | involved in, IEA; IBA
- TSBtype2 (tryptophan synthase beta type 2): acts upstream of or within, IDA PMID:20701934 | involved in, IEA
- AT3G55870 (ADC synthase superfamily protein): involved in, IEA; IBA
- ASA2 (anthranilate synthase 2): acts upstream of or within, TAS PMID:1392592 | involved in, IEA; IBA
- TSA1: acts upstream of or within, TAS PMID:7476868 | involved in, IDA PMID:7476868; IBA; IEA
- AT5G57890 (Glutamine amidotransferase type 1 family protein): acts upstream of or within, TAS PMID:8400875 | involved in, IBA; IEA
- PAI3 (phosphoribosylanthranilate isomerase 3): acts upstream of or within, TAS PMID:7773017 | involved in, IEA; IBA
- TRP1: acts upstream of or within, IMP PMID:9017401 | involved in, IEA; IBA
- ASB1 (anthranilate synthase beta subunit 1): acts upstream of or within, TAS PMID:8400875 | involved in, IMP PMID:8400875; IBA; IEA
- PAI1 (phosphoribosylanthranilate isomerase 1): acts upstream of or within, TAS PMID:7773017; IMP PMID:8521489 | involved in, IEA; IBA
- AT2G04400 (Aldolase-type TIM barrel family protein): acts upstream of or within, TAS PMID:7610197 | involved in, IBA; IEA
- AT5G28237 (Pyridoxal-5'-phosphate-dependent enzyme family protein): involved in, IEA; IBA
- AT4G02610 (Aldolase-type TIM barrel family protein): acts upstream of or within, TAS PMID:7476868 | involved in, IBA; IEA
- TSB2 (tryptophan synthase beta-subunit 2): acts upstream of or within, TAS PMID:1840915 | involved in, IEA; IBA
- CYP83B1 (cytochrome P450, family 83, subfamily B, polypeptide 1): acts upstream of or within, IMP PMID:11805067
- MYB34 (myb domain protein 34): acts upstream of or within, IMP PMID:9576939
- ASA1 (anthranilate synthase alpha subunit 1): acts upstream of or within, TAS PMID:1392592 | involved in, IMP PMID:8587994; IMP PMID:8934623; IEA; IBA

Genes annotated directly: involved in, IBA; IEA (5):
- AT1G25083 (Glutamine amidotransferase type 1 family protein)
- AT1G24807 (Glutamine amidotransferase type 1 family protein)
- AT5G48220 (Aldolase-type TIM barrel family protein)
- AT1G25155 (Glutamine amidotransferase type 1 family protein)
- AT1G24909 (Glutamine amidotransferase type 1 family protein)

GO term: L-tryptophan biosynthetic process
The chemical reactions and pathways resulting in the formation of L-tryptophan, the chiral amino acid 2-amino-3-(1H-indol-3-yl)propanoic acid; L-tryptophan is synthesized from chorismate via anthranilate.
Identifier: GO:0000162
Synonyms: aromatic amino acid family biosynthetic process, anthranilate pathway; L-tryptophan anabolism; L-tryptophan biosynthesis; tryptophan formation
Parent terms: is a aromatic amino acid biosynthetic process; is a indolalkylamine biosynthetic process; is a erythrose 4-phosphate/phosphoenolpyruvate family amino acid biosynthetic process
